Cell type: Megakaryocytes, Adrenal
Species: Homo sapiens
Database: ScType database
Tissue: Adrenal

Expressed markers (15):
ALOX12 ELOVL7 FCER1A GP1BA GP6 GP9 ITGA2B LINC02915 LY6G6F MEGT1 MPIG6B NRGN PF4 PPBP RP11-930O11.1
